GO term: DNA-binding transcription activator activity
Species: Schizosaccharomyces pombe
Database: Gene Ontology annotations
Description: A DNA-binding transcription factor activity that activates or increases transcription of specific gene sets.
Identifier: GO:0001216
Parent terms: is a DNA-binding transcription factor activity
Child terms with annotated genes: DNA-binding transcription activator activity, RNA polymerase II-specific (49)
Aspect: molecular function
Evidence codes: IBA biological aspect of ancestor; IMP mutant phenotype

Genes annotated directly (3):
- mei4 (DNA-binding forkhead transcription factor, meiotic Mei4): enables, IMP (has input spo6) PMID:11739743; IMP (has input spo4) PMID:11739743
- sre1 (transcription factor Sre1): enables, IBA
- sre2 (membrane-tethered transcription factor): enables, IBA

Further genes annotated to more specific terms (46):
- ace2 (DNA-binding transcription factor Ace2)
- ams2 (GATA-type transcription factor Ams2)
- atf1 (Atf-CREB family transcription factor Atf1)
- cbf11 (DNA-binding transcription factor, CBF1/Su(H)/LAG-1 family Cbf11)
- cbf12 (DNA-binding transcription factor, CBF1/Su(H)/LAG-1 family Cbf12)
- cdc10 (DNA-binding transcription factor, MBF transcription factor complex subunit Cdc10)
- cuf1 (Cu-sensing transcription factor Cuf1)
- cuf2 (Cu metalloregulatory transcription factor Cuf2)
- dal81 (transcription factor)
- deb1 (DNA-binding transcription factor Deb1/Rdp1)
- esc1 (transcription factor Esc1)
- fhl1 (DNA-binding forkhead transcription factor for ribosomal proteins Fhl1)
- fil1 (zf-GATA type transcription factor)
- fkh2 (DNA-binding forkhead transcription factor Fkh2)
- gaf1 (DNA-binding transcription factor, nutrient sensing, zf-GATA-type Gaf1)
- hsf1 (DNA-binding transcription factor Hsf1)
- klf1 (DNA-binding transcription factor, zf-fungal binuclear cluster type Klf1)
- map1 (DNA-binding transcription factor, MADS-box Map1)
- mat1-Mc (M-specific transcription factor Mc)
- mat1-Mi (M-specific transcription factor Mi)
- mat3-Mc (mating type M-specific HMG-box DNA-binding transcription factor Mc at silenced MAT3 locus)
- mbx1 (DNA-binding transcription factor, MADS-box Mbx1)
- pap1 (DNA-binding transcription factor, oxidative stress-responsive Pap1/Caf3)
- pcr1 (DNA-binding transcription factor Pcr1)
- pho7 (transcription factor Pho1)
- php2 (CCAAT-binding factor complex subunit Php2)
- php3 (CCAAT-binding factor complex subunit Php3)
- php5 (CCAAT-binding factor complex histone fold subunit Php5)
- phx1 (DNA-binding transcription factor, stationary phase-specific Phx1)
- prr1 (stress-responsive DNA-binding transcription factor Prr1)
- prz1 (calcineurin-responsive transcription factor Prz1)
- reb1 (RNA polymerase I transcription termination factor/ RNA polymerase II transcription factor Reb1)
- res1 (MBF transcription factor complex subunit Res1)
- res2 (MBF transcription factor complex subunit Res2)
- rst2 (DNA-binding transcription factor, glucose starvation sensing, Rst2)
- sak1 (DNA-binding transcription factor Sak1)
- sep1 (DNA-binding forkhead transcription factor Sep1)
- sfp1 (transcription factor Sfp1)
- stb3 (DNA-binding transcription factor Stb3)
- ste11 (DNA-binding transcription factor Ste11)
- teb1 (Myb family telomere binding protein)
- thi1 (DNA-binding transcription factor Thi1)
- thi5 (DNA-binding transcription factor Thi5)
- toe1 (protein toe1)
- toe2 (protein toe2)
- zip1 (DNA-binding transcription factor Zip1)
